Hepatitis B virus Reverse transcriptase priming/DNA synthesis (HBV RTP/DS)
Therapeutic Target Database, clinical trial target



Drugs by highest clinical status
Phase 1/2: ALAMIFOVIR (modulator)
